TG(18:1(9Z)/22:5(7Z,10Z,13Z,16Z,19Z)/22:5(4Z,7Z,10Z,13Z,16Z))
Homo sapiens, Harmonizome dataset HMDB Metabolites of Enzymes

Link: http://www.hmdb.ca/metabolites/HMDB50253
Set type: metabolite
Association: protein-metabolite associations by manual literature curation
Measurement: association by literature curation

Genes (34):
APOA1, APOA4, APOA5, APOB, APOC3, APOE, CD36, CEL, CES1, CETP, CPT1A, CPT1B, CPT2, DGAT1, DGAT2, LIPA, LIPC, LIPE, LIPF, LIPG, LPL, MGLL, MOGAT1, MOGAT2, MOGAT3,
MTTP, P4HB, PLB1, PNLIP, PNLIPRP1, PNLIPRP2, PNPLA3, PNPLA4, SLC27A1
